histone H3K122 acetyltransferase activity
Sus scrofa, Gene Ontology annotations

Catalysis of the reaction: acetyl-CoA + histone H3 L-lysine (position 122) = CoA + histone H3 N6-acetyl-L-lysine (position 122).

Identifier: GO:0140908
Synonyms: histone acetylase activity (H3-K122 specific); histone acetyltransferase activity (H3-K122 specific); histone H3-K122 acetyltransferase activity; histone lysine N-acetyltransferase activity (H3-K122 specific)
Parent terms: is a histone H3 acetyltransferase activity
Aspect: molecular function
Evidence codes: IEA electronic annotation

Genes annotated directly (1):
- EP300 (E1A binding protein p300): enables, IEA
